Organism: Danio rerio
Source: Alliance of Genome Resources disease annotations
Evidence codes: IEA electronic annotation

Associated genes (1):
- eif2b4 (eukaryotic translation initiation factor 2B subunit delta): implicated via orthology, IEA based on EIF2B4 (Hsa)

Disease: leukoencephalopathy with vanishing white matter 4
A leukoencephalopathy with vanishing white matter that has material basis in compound heterozygous mutation in the EIF2B4 gene on chromosome 2p23.
Identifier: DOID:0070371
Synonyms: EIF2B4-RELATED CONDITION; leukoencephalopathy with vanishing white matter 4, with or without ovarian failure; VWM4
Parent terms: is a leukoencephalopathy with vanishing white matter
